UDP-N-acetylglucosamine transmembrane transport
Sus scrofa, Gene Ontology annotations

The process in which UDP-N-acetylglucosamine is transported across a membrane.

Identifier: GO:1990569
Parent terms: is a pyrimidine nucleotide-sugar transmembrane transport
Aspect: biological process
Evidence codes: IBA biological aspect of ancestor; IEA electronic annotation

Genes annotated directly (1):
- SLC35B4 (solute carrier family 35 member B4): involved in, IBA; IEA

Genes annotated directly: involved in, IEA (5):
Q15B89, SLC35D1, SLC35D2, SLC35D4, SLC35G6
